Structure: hindlimb digit 5 metatarsus pre-cartilage condensation
Species: Mus musculus
Database: Alliance of Genome Resources curated wild-type expression
Identifier: EMAPA:17733
Parent terms: is a metatarsus pre-cartilage condensation; part of hindlimb digit 5 mesenchyme
Aspect: anatomical structure

Genes expressed here (2):
- Rara (retinoic acid receptor, alpha): (TS21, RNA in situ) PMID:10842077
- Sox9 (SRY (sex determining region Y)-box 9): (TS21, RNA in situ) PMID:20034107
